# intermediate filament

Organism: Homo sapiens
Source: Harmonizome dataset GO Cellular Component Annotations 2025
Set type: cellular component
Association: gene-cellular component associations from curated gene annotations
Measurement: association by literature curation

A cytoskeletal structure that forms a distinct elongated structure, characteristically 10 nm in diameter, that occurs in the cytoplasm of eukaryotic cells. Intermediate filaments form a fibrous system, composed of chemically heterogeneous subunits and involved in mechanically integrating the various components of the cytoplasmic space. Intermediate filaments may be divided into five chemically distinct classes: Type I, acidic keratins; Type II, basic keratins; Type III, including desmin, vimentin and others; Type IV, neurofilaments and related filaments; and Type V, lamins. (Gene Ontology, GO_0005882)

Genes (72):
- BFSP1 (beaded filament structural protein 1)
- UPP2 (uridine phosphorylase 2)
- CSNK1A1 (casein kinase 1 alpha 1)
- KRT10 (keratin 10)
- MICAL1 (microtubule associated monooxygenase, calponin and LIM domain containing 1)
- KRT75 (keratin 75)
- EVPL (envoplakin)
- NEFL (neurofilament light chain)
- KRT74 (keratin 74)
- KRT79 (keratin 79)
- KRT4 (keratin 4)
- LMNA (lamin A/C)
- INA (internexin neuronal intermediate filament protein alpha)
- HLA-DRB1 (major histocompatibility complex, class II, DR beta 1)
- TLK2 (tousled like kinase 2)
- KRT82 (keratin 82)
- BBLN (bublin coiled coil protein)
- KRT9 (keratin 9)
- DST (dystonin)
- KRT72 (keratin 72)
- FBF1 (Fas binding factor 1)
- SLC1A4 (solute carrier family 1 member 4)
- KRT5 (keratin 5)
- NCKIPSD (NCK interacting protein with SH3 domain)
- KRT13 (keratin 13)
- KRT2 (keratin 2)
- EPPK1 (epiplakin 1)
- KRT85 (keratin 85)
- VIM (vimentin)
- KRT16 (keratin 16)
- RTN2 (reticulon 2)
- KRT6B (keratin 6B)
- KRT83 (keratin 83)
- NEFM (neurofilament medium chain)
- CLIP1 (CAP-Gly domain containing linker protein 1)
- KRT3 (keratin 3)
- KRT36 (keratin 36)
- KRT14 (keratin 14)
- KRT80 (keratin 80)
- MACF1 (microtubule actin crosslinking factor 1)
- KRT8 (keratin 8)
- KRT18 (keratin 18)
- KRT7 (keratin 7)
- KRT77 (keratin 77)
- KRT20 (keratin 20)
- PNN (pinin, desmosome associated protein)
- SYNM (synemin)
- TCHP (trichoplein keratin filament binding)
- KRT86 (keratin 86)
- BFSP2 (beaded filament structural protein 2)
- PLEC (plectin)
- GPER1 (G protein-coupled estrogen receptor 1)
- KRT81 (keratin 81)
- GFAP (glial fibrillary acidic protein)
- KRT78 (keratin 78)
- KRT1 (keratin 1)
- KRT6C (keratin 6C)
- KRT73 (keratin 73)
- KRT84 (keratin 84)
- PKP1 (plakophilin 1)
- KRT6A (keratin 6A)
- VMAC (vimentin type intermediate filament associated coiled-coil protein)
- DES (desmin)
- DSPP (dentin sialophosphoprotein)
- PRPH2 (peripherin 2)
- KRT25 (keratin 25)
- PKP2 (plakophilin 2)
- SACK1H (scaffolding CK1 anchoring protein H)
- KRT71 (keratin 71)
- NES (nestin)
- KRT76 (keratin 76)
- PPL (periplakin)

Link: http://amigo.geneontology.org/amigo/term/GO:0005882
